Organism: Mus musculus
Source: TFLink, small- and large-scale evidence (part 2 of 5)

Targets, continued:
Ctnna1, Ctnna2, Ctnna3, Ctnnal1, Ctnnb1, Ctnnbip1, Ctnnbl1, Ctnnd1, Ctnnd2, Ctns, Ctps1, Ctps2, Ctr9, Ctrl, Ctsa, Ctsb, Ctsc, Ctsd, Ctsf, Ctsg, Ctsh, Ctsl, Ctso, Ctsr, Ctss,
Ctsz, Cttn, Cttnbp2, Cttnbp2nl, Ctu1, Ctu2, Ctxn1, Ctxn2, Ctxn3, Ctxnd1, Cubn, Cuedc1, Cuedc2, Cul1, Cul2, Cul3, Cul4a, Cul4b, Cul5, Cul7, Cul9, Cuta, Cutal, Cutc, Cux1,
Cux2, Cwc15, Cwc22, Cwc25, Cwc27, Cwf19l1, Cwf19l2, Cwh43, Cx3cl1, Cxadr, Cxcl1, Cxcl10, Cxcl11, Cxcl12, Cxcl15, Cxcl16, Cxcl2, Cxcl3, Cxcl5, Cxcr2, Cxcr3, Cxcr4, Cxcr5, Cxxc1, Cxxc4,
Cxxc5, Cyb561, Cyb561a3, Cyb561d1, Cyb561d2, Cyb5a, Cyb5b, Cyb5d1, Cyb5d2, Cyb5r1, Cyb5r2, Cyb5r3, Cyb5r4, Cyb5rl, Cyba, Cybc1, Cyc1, Cycs, Cyct, Cyfip1, Cyfip2, Cygb, Cyhr1, Cyld, Cyp11a1,
Cyp11b2, Cyp17a1, Cyp1a1, Cyp1a2, Cyp1b1, Cyp20a1, Cyp21a1, Cyp24a1, Cyp26a1, Cyp26b1, Cyp26c1, Cyp27a1, Cyp27b1, Cyp2a22, Cyp2ab1, Cyp2c23, Cyp2c29, Cyp2c39, Cyp2c69, Cyp2d10, Cyp2d22, Cyp2j13, Cyp2j6, Cyp2j9, Cyp2r1,
Cyp2s1, Cyp2t4, Cyp2u1, Cyp2w1, Cyp39a1, Cyp3a16, Cyp3a25, Cyp3a57, Cyp46a1, Cyp4b1, Cyp4f13, Cyp4f16, Cyp4f17, Cyp4f18, Cyp4f40, Cyp4v3, Cyp4x1, Cyp51, Cyp7b1, Cyp8b1, Cyren, Cyria, Cyrib, Cys1, Cysltr1,
Cysrt1, Cystm1, Cyth1, Cyth2, Cyth3, Cyth4, Cytip, Cytl1, Cyyr1, Czib, D130043K22Rik, D130052B06Rik, D16Ertd472e, D17H6S53E, D1Pas1, D2hgdh, D330020A13Rik, D3Ertd751e, D430019H16Rik, D430041D05Rik, D5Ertd579e, D630036H23Rik, D630044L22Rik, D630045J12Rik, D7Ertd443e,
D8Ertd738e, D930020B18Rik, D930048N14Rik, Daam1, Daam2, Dab1, Dab2, Dab2ip, Dact1, Dact2, Dact3, Dad1, Dag1, Dagla, Daglb, Dalrd3, Dand5, Dao, Dap, Dap3, Dapk1, Dapk2, Dapk3, Dapl1, Dapp1,
Dars1, Dars2, Daxx, Dazap1, Dazap2, Dazl, Dbf4, Dbi, Dbil5, Dbn1, Dbndd1, Dbndd2, Dbnl, Dbp, Dbr1, Dbt, Dbx1, Dcaf1, Dcaf10, Dcaf11, Dcaf12, Dcaf12l1, Dcaf13, Dcaf15, Dcaf17,
Dcaf4, Dcaf5, Dcaf6, Dcaf7, Dcaf8, Dcakd, Dcbld1, Dcbld2, Dcc, Dcdc2a, Dcdc2b, Dchs1, Dchs2, Dck, Dclk1, Dclk2, Dclk3, Dclre1a, Dclre1b, Dclre1c, Dcn, Dcp1a, Dcp1b, Dcp2, Dcph1,
Dcps, Dcst1, Dctd, Dctn1, Dctn2, Dctn3, Dctn4, Dctn5, Dctn6, Dctpp1, Dcun1d1, Dcun1d2, Dcun1d3, Dcun1d4, Dcun1d5, Dcxr, Dda1, Ddah1, Ddah2, Ddb1, Ddb2, Ddc, Ddhd1, Ddhd2, Ddi2,
Ddias, Ddit3, Ddit4, Ddit4l, Ddn, Ddo, Ddost, Ddr1, Ddr2, Ddrgk1, Ddt, Ddx1, Ddx10, Ddx11, Ddx17, Ddx18, Ddx19a, Ddx19b, Ddx20, Ddx21, Ddx23, Ddx24, Ddx25, Ddx27, Ddx28,
Ddx31, Ddx39a, Ddx39b, Ddx3x, Ddx4, Ddx41, Ddx42, Ddx43, Ddx46, Ddx47, Ddx49, Ddx50, Ddx51, Ddx52, Ddx54, Ddx55, Ddx56, Ddx59, Ddx6, Ddx60, Deaf1, Decr1, Decr2, Dedd, Dedd2,
Def6, Def8, Defa29, Defb1, Defb10, Defb11, Defb15, Defb19, Defb21, Defb23, Defb29, Defb3, Defb30, Defb36, Defb42, Defb43, Defb45, Defb52, Degs1, Degs2, Dek, Dele1, Dennd10, Dennd11, Dennd1a,
Dennd1b, Dennd1c, Dennd2a, Dennd2b, Dennd2c, Dennd2d, Dennd3, Dennd4a, Dennd4b, Dennd4c, Dennd5a, Dennd5b, Dennd6a, Dennd6b, Denr, Depdc1a, Depdc1b, Depdc5, Depdc7, Depp1, Deptor, Derl1, Derl2, Derl3, Derpc,
Des, Desi1, Desi2, Det1, Deup1, Dexi, Dffa, Dffb, Dgat1, Dgat2, Dgcr2, Dgcr6, Dgcr8, Dgka, Dgkb, Dgkd, Dgke, Dgkg, Dgkh, Dgki, Dgkq, Dgkz, Dglucy, Dguok, Dhcr7,
Dhdds, Dhdh, Dhfr, Dhodh, Dhps, Dhrs1, Dhrs11, Dhrs13, Dhrs3, Dhrs4, Dhrs7, Dhrs7b, Dhtkd1, Dhx15, Dhx16, Dhx29, Dhx30, Dhx32, Dhx33, Dhx34, Dhx35, Dhx36, Dhx37, Dhx38, Dhx40,
Dhx57, Dhx58, Dhx8, Dhx9, Diablo, Diaph1, Diaph2, Diaph3, Dicer1, Dido1, Dimt1, Dio1, Dio2, Dio3, Dip2a, Dip2b, Dip2c, Dipk1a, Dipk1b, Dipk1c, Dipk2a, Diras2, Dis3, Dis3l, Dis3l2,
Disc1, Disp1, Disp2, Disp3, Dixdc1, Dkc1, Dkk1, Dkk2, Dkk3, Dkkl1, Dlat, Dlc1, Dld, Dlec1, Dleu7, Dlg1, Dlg2, Dlg3, Dlg4, Dlg5, Dlgap1, Dlgap2, Dlgap3, Dlgap4, Dlgap5,
Dlk1, Dlk2, Dll1, Dll3, Dll4, Dlst, Dlx1, Dlx2, Dlx3, Dlx4, Dlx5, Dlx6, Dmac1, Dmac2, Dmac2l, Dmap1, Dmbx1, Dmc1, Dmd, Dmgdh, Dmkn, Dmp1, Dmpk, Dmrt1, Dmrt2,
Dmrt3, Dmrta2, Dmrtb1, Dmrtc2, Dmtf1, Dmtn, Dmwd, Dmxl1, Dmxl2, Dna2, Dnaaf1, Dnaaf10, Dnaaf11, Dnaaf19, Dnaaf2, Dnaaf3, Dnaaf4, Dnaaf5, Dnah1, Dnah10, Dnah11, Dnah14, Dnah17, Dnah5, Dnah6,
Dnah7a, Dnah7b, Dnah7c, Dnah9, Dnai1, Dnai2, Dnai3, Dnai4, Dnai7, Dnaja1, Dnaja2, Dnaja3, Dnaja4, Dnajb1, Dnajb11, Dnajb12, Dnajb14, Dnajb2, Dnajb3, Dnajb4, Dnajb5, Dnajb6, Dnajb9, Dnajc1, Dnajc10,
Dnajc11, Dnajc12, Dnajc13, Dnajc14, Dnajc15, Dnajc16, Dnajc17, Dnajc18, Dnajc19, Dnajc2, Dnajc21, Dnajc22, Dnajc24, Dnajc25, Dnajc27, Dnajc28, Dnajc3, Dnajc30, Dnajc4, Dnajc5, Dnajc5b, Dnajc5g, Dnajc6, Dnajc7, Dnajc8,
Dnajc9, Dnal1, Dnal4, Dnali1, Dnase1, Dnase1l1, Dnase1l2, Dnase2a, Dnd1, Dner, Dnhd1, Dnlz, Dnm1, Dnm1l, Dnm2, Dnm3, Dnmbp, Dnmt1, Dnmt3a, Dnmt3b, Dnmt3l, Dnpep, Dnph1, Dntt, Dnttip1,
Dnttip2, Doc2a, Doc2b, Dock1, Dock10, Dock11, Dock2, Dock3, Dock4, Dock5, Dock6, Dock7, Dock8, Dock9, Dohh, Dok1, Dok2, Dok4, Dok5, Dok6, Dok7, Dolk, Dolpp1, Donson, Dop1a,
Dop1b, Dot1l, Dpagt1, Dpcd, Dpep1, Dpep2, Dpep3, Dpf1, Dpf2, Dpf3, Dph1, Dph2, Dph3, Dph5, Dph6, Dph7, Dpm1, Dpm2, Dpm3, Dpp3, Dpp4, Dpp6, Dpp7, Dpp8, Dpp9,
Dppa2, Dppa3, Dppa4, Dppa5a, Dpt, Dpy19l1, Dpy19l2, Dpy19l3, Dpy19l4, Dpy30, Dpyd, Dpysl2, Dpysl3, Dpysl4, Dpysl5, Dr1, Dram1, Dram2, Drap1, Draxin, Drc1, Drc10, Drc11, Drc11l, Drc12,
Drc2, Drc3, Drc5, Drc8, Drd1, Drd2, Drd4, Drg1, Drg2, Drgx, Drosha, Drp2, Dsc2, Dsc3, Dscam, Dscaml1, Dscc1, Dse, Dsel, Dsg2, Dsg4, Dsn1, Dsp, Dst, Dstn,
Dstyk, Dtd1, Dtd2, Dtl, Dtna, Dtnb, Dtnbp1, Dtwd1, Dtwd2, Dtx1, Dtx2, Dtx3, Dtx3l, Dtx4, Dtymk, Duox2, Duoxa1, Duoxa2, Dus1l, Dus2, Dus3l, Dus4l, Dusp1, Dusp10, Dusp11,
Dusp12, Dusp13, Dusp14, Dusp15, Dusp16, Dusp18, Dusp19, Dusp2, Dusp22, Dusp23, Dusp26, Dusp28, Dusp3, Dusp4, Dusp5, Dusp6, Dusp7, Dusp8, Dusp9, Dut, Dux, Duxf3, Duxf4, Dvl1, Dvl2,
Dvl3, Dxo, Dym, Dync1h1, Dync1i1, Dync1i2, Dync1li1, Dync1li2, Dync2h1, Dync2i1, Dync2li1, Dynll1, Dynll2, Dynlrb1, Dynlrb2, Dynlt1, Dynlt2b, Dynlt3, Dynlt4, Dynlt5, Dyrk1a, Dyrk1b, Dyrk2, Dyrk3, Dyrk4,
Dysf, Dzank1, Dzip1, Dzip1l, Dzip3, E030018B13Rik, E030025P04Rik, E030030I06Rik, E130114P18Rik, E130208F15Rik, E230025N22Rik, E2f1, E2f2, E2f3, E2f4, E2f5, E2f6, E2f7, E2f8, E330034G19Rik, E4f1, Eaf1, Eaf2, Eapp, Ear1,
Ear6, Ears2, Ebag9, Ebf1, Ebf2, Ebf3, Ebf4, Ebi3, Ebna1bp2, Ebp, Ebpl, Ecd, Ece1, Ece2, Ecel1, Ech1, Echdc1, Echdc2, Echdc3, Echs1, Eci1, Eci2, Eci3, Ecm1, Ecm2,
Ecpas, Ecrg4, Ecscr, Ecsit, Ect2, Ect2l, Eda2r, Edar, Edaradd, Edc3, Edc4, Eddm13, Edem1, Edem2, Edem3, Edf1, Edil3, Edn1, Edn2, Edn3, Ednra, Ednrb, Edrf1, Eea1, Eed,
Eef1a1, Eef1a2, Eef1akmt1, Eef1akmt2, Eef1akmt3, Eef1akmt4, Eef1b2, Eef1d, Eef1e1, Eef1g, Eef2, Eef2k, Eef2kmt, Eefsec, Eeig1, Eeig2, Eepd1, Efcab10, Efcab11, Efcab12, Efcab14, Efcab3, Efcab5, Efcab6, Efcab7,
Efcab8, Efcab9, Efcc1, Efemp1, Efemp2, Efhb, Efhc1, Efhc2, Efhd1, Efhd2, Efl1, Efna1, Efna2, Efna3, Efna4, Efna5, Efnb1, Efnb2, Efnb3, Efr3a, Efr3b, Efs, Eftud2, Egf, Egfem1,
Egfl6, Egfl7, Egfl8, Egflam, Egfr, Egln1, Egln2, Egln3, Egr1, Egr2, Egr3, Ehbp1, Ehbp1l1, Ehd1, Ehd2, Ehd3, Ehd4, Ehf, Ehhadh, Ehmt1, Ehmt2, Ei24, Eid1, Eid2, Eid2b,
Eif1, Eif1a, Eif1ad, Eif1ad10, Eif1ax, Eif1b, Eif2a, Eif2ak1, Eif2ak2, Eif2ak3, Eif2ak4, Eif2b1, Eif2b2, Eif2b3, Eif2b4, Eif2b5, Eif2d, Eif2s1, Eif2s2, Eif2s3x, Eif3a, Eif3b, Eif3c, Eif3d, Eif3e,
Eif3f, Eif3g, Eif3h, Eif3i, Eif3j1, Eif3j2, Eif3k, Eif3l, Eif3m, Eif4a1, Eif4a2, Eif4a3, Eif4b, Eif4e, Eif4e1b, Eif4e2, Eif4e3, Eif4ebp1, Eif4ebp2, Eif4enif1, Eif4g1, Eif4g2, Eif4g3, Eif4h, Eif5,
Eif5a, Eif5a2, Eif5b, Eif6, Eipr1, Elac1, Elac2, Elapor1, Elapor2, Elavl1, Elavl2, Elavl3, Elavl4, Elf1, Elf2, Elf3, Elf4, Elf5, Elfn1, Elfn2, Elk1, Elk3, Elk4, Ell, Ell2,
Ell3, Elmo1, Elmo2, Elmo3, Elmod1, Elmod2, Elmod3, Eln, Eloa, Elob, Elobl, Eloc, Elof1, Elovl1, Elovl2, Elovl4, Elovl5, Elovl6, Elovl7, Elp1, Elp2, Elp3, Elp4, Elp5, Elp6,
Emb, Emc1, Emc10, Emc3, Emc4, Emc6, Emc7, Emc8, Emc9, Emcn, Emd, Eme1, Eme2, Emg1, Emid1, Emilin1, Emilin2, Eml1, Eml2, Eml3, Eml4, Eml5, Eml6, Emp1, Emp2,
Emp3, Emsy, Emx1, Emx2, En2, Enah, Enc1, Endou, Endov, Eng, Engase, Enho, Enkd1, Enkur, Eno1, Eno2, Eno3, Eno4, Enoph1, Enox1, Enox2, Enpep, Enpp1, Enpp2, Enpp4,
Enpp5, Ensa, Enthd1, Entpd1, Entpd2, Entpd5, Entpd6, Entpd7, Entpd8, Entr1, Entrep1, Entrep2, Entrep3, Eny2, Eogt, Eomes, Ep300, Ep400, Epas1, Epb41, Epb41l1, Epb41l2, Epb41l3, Epb41l4a, Epb41l4b,
Epb41l5, Epb42, Epc1, Epc2, Epcam, Epdr1, Epg5, Epha1, Epha2, Epha3, Epha4, Epha5, Epha6, Epha7, Ephb1, Ephb2, Ephb3, Ephb4, Ephb6, Ephx2, Ephx3, Ephx4, Epm2a, Epm2aip1, Epn1,
Epn2, Epn3, Epo, Epop, Epor, Eprs1, Eps15, Eps15l1, Eps8, Eps8l1, Eps8l2, Eps8l3, Epsti1, Eral1, Erap1, Erbb2, Erbb3, Erbb4, Erbin, Erc1, Erc2, Ercc1, Ercc2, Ercc3, Ercc4,
Ercc5, Ercc6, Ercc6l, Ercc6l2, Ercc8, Erfe, Erg, Erg28, Ergic1, Ergic2, Ergic3, Erh, Eri1, Eri2, Eri3, Erich1, Erich2, Erich3, Erich5, Erich6, Erich6b, Erlec1, Erlin1, Erlin2, Ermap,
Ermp1, Ern1, Ero1a, Ero1b, Erp29, Erp44, Errfi1, Esam, Esco1, Esco2, Esd, Esf1, Esp1, Esp23, Esp34, Esp36, Espl1, Espn, Espnl, Esr1, Esr2, Esrp1, Esrp2, Esrra, Esrrb,
Esrrg, Ess2, Esyt1, Esyt2, Esyt3, Etaa1, Etf1, Etfa, Etfb, Etfbkmt, Etfdh, Etfrf1, Ethe1, Etl4, Etnk1, Etnk2, Etnppl, Ets1, Ets2, Etv1, Etv2, Etv3, Etv4, Etv5, Etv6,
Eva1a, Eva1b, Eva1c, Evc, Evc2, Evi2b, Evi5, Evi5l, Evl, Evpl, Evx1, Evx2, Ewsr1, Exd1, Exd2, Exo1, Exo5, Exoc1, Exoc1l, Exoc2, Exoc3, Exoc3l, Exoc3l2, Exoc3l4, Exoc4,
Exoc5, Exoc6, Exoc6b, Exoc7, Exoc8, Exog, Exosc1, Exosc10, Exosc2, Exosc3, Exosc4, Exosc5, Exosc7, Exosc8, Exosc9, Exph5, Ext1, Ext2, Extl1, Extl2, Extl3, Eya1, Eya2, Eya3, Eya4,
Ezh1, Ezh2, Ezr, F11r, F13a1, F13b, F2, F2r, F2rl1, F2rl2, F2rl3, F3, F5, F8, F8a, F930017D23Rik, Fa2h, Faah, Faap100, Faap20, Faap24, Fabp12, Fabp3, Fabp5, Fabp7,
Fadd, Fads1, Fads2, Fads3, Fads6, Faf1, Faf2, Fah, Fahd1, Fahd2a, Faim, Faim2, Faiml, Fam107a, Fam107b, Fam110a, Fam110b, Fam110c, Fam111a, Fam114a1, Fam114a2, Fam117a, Fam117b, Fam120a, Fam120b,
Fam120c, Fam124a, Fam124b, Fam131a, Fam131b, Fam133b, Fam135a, Fam135b, Fam13a, Fam13b, Fam13c, Fam149a, Fam149b, Fam151b, Fam161a, Fam161b, Fam162a, Fam163a, Fam163b, Fam167a, Fam168a, Fam168b, Fam169a, Fam169b, Fam171a1,
Fam171a2, Fam171b, Fam174a, Fam174c, Fam178b, Fam180a, Fam181a, Fam181b, Fam184a, Fam184b, Fam185a, Fam186a, Fam187b, Fam193a, Fam193b, Fam199x, Fam204a, Fam209, Fam20a, Fam20b, Fam20c, Fam216a, Fam217b, Fam219a, Fam219b,
Fam220a, Fam221a, Fam221b, Fam222a, Fam222b, Fam227a, Fam227b, Fam228b, Fam229a, Fam229b, Fam234a, Fam234b, Fam237b, Fam241a, Fam241b, Fam25a, Fam32a, Fam3a, Fam3b, Fam3c, Fam3d, Fam43a, Fam43b, Fam47e, Fam50a,
Fam53a, Fam53b, Fam53c, Fam72a, Fam76a, Fam76b, Fam78a, Fam78b, Fam81a, Fam89a, Fam89b, Fam8a1, Fam90a1a, Fam90a1b, Fam91a1, Fam98a, Fam98b, Fam98c, Fan1, Fanca, Fancb, Fancc, Fancd2, Fancd2os, Fance,
Fancf, Fancg, Fanci, Fancl, Fancm, Fank1, Far1, Far2, Farp1, Farp2, Fars2, Farsa, Farsb, Fas, Fasn, Fastk, Fastkd1, Fastkd2, Fastkd3, Fastkd5, Fat1, Fat4, Fau, Faxc, Faxdc2,
Fbf1, Fbh1, Fbl, Fblim1, Fbll1, Fbln1, Fbln2, Fbln5, Fbln7, Fbn1, Fbn2, Fbp1, Fbp2, Fbrs, Fbrsl1, Fbxl12, Fbxl13, Fbxl14, Fbxl15, Fbxl16, Fbxl17, Fbxl18, Fbxl19, Fbxl2, Fbxl20,
Fbxl21, Fbxl3, Fbxl4, Fbxl5, Fbxl6, Fbxl7, Fbxl8, Fbxl9, Fbxo10, Fbxo11, Fbxo15, Fbxo16, Fbxo17, Fbxo2, Fbxo21, Fbxo22, Fbxo24, Fbxo25, Fbxo27, Fbxo28, Fbxo3, Fbxo30, Fbxo31, Fbxo32, Fbxo33,
Fbxo34, Fbxo36, Fbxo38, Fbxo39, Fbxo4, Fbxo42, Fbxo43, Fbxo44, Fbxo45, Fbxo46, Fbxo47, Fbxo48, Fbxo5, Fbxo6, Fbxo7, Fbxo8, Fbxo9, Fbxw10, Fbxw11, Fbxw17, Fbxw2, Fbxw4, Fbxw5, Fbxw7, Fbxw8,
Fbxw9, Fcamr, Fcer1g, Fcf1, Fcgbp, Fcgr1, Fcgr2b, Fcgr3, Fcho1, Fcho2, Fchsd1, Fchsd2, Fcmr, Fcna, Fcor, Fcrla, Fcsk, Fdft1, Fdps, Fdx1, Fdx2, Fdxacb1, Fdxr, Fem1a, Fem1b,
Fem1c, Fen1, Fer, Fer1l5, Fermt1, Fermt2, Fermt3, Ferry3, Fes, Fetub, Fev, Fez1, Fez2, Fezf1, Fezf2, Ffar2, Ffar3, Ffar4, Fga, Fgd1, Fgd2, Fgd3, Fgd4, Fgd5, Fgd6,
Fgf1, Fgf10, Fgf11, Fgf12, Fgf13, Fgf15, Fgf18, Fgf2, Fgf20, Fgf22, Fgf3, Fgf4, Fgf5, Fgf6, Fgf7, Fgf9, Fgfbp1, Fgfbp3, Fgfr1, Fgfr1op2, Fgfr2, Fgfr3, Fgfr4, Fgfrl1, Fgg,
Fggy, Fgl2, Fgr, Fh1, Fhad1, Fhdc1, Fhip1a, Fhip1b, Fhip2a, Fhip2b, Fhit, Fhl1, Fhl2, Fhl3, Fhl4, Fhod1, Fhod3, Fibcd1, Ficd, Fig4, Figla, Fign, Fignl1, Filip1, Filip1l,
Fimp1, Fip1l1, Fis1, Fitm2, Fiz1, Fjx1, Fkbp10, Fkbp11, Fkbp14, Fkbp15, Fkbp1a, Fkbp1b, Fkbp2, Fkbp3, Fkbp4, Fkbp5, Fkbp6, Fkbp7, Fkbp8, Fkbp9, Fkbpl, Fkrp, Fktn, Flacc1, Flad1,
Flcn, Fli1, Flii, Flna, Flnb, Flot1, Flot2, Flrt1, Flrt2, Flrt3, Flt1, Flt3, Flt3l, Flt4, Flvcr1, Flvcr2, Flywch1, Flywch2, Fmc1, Fmn1, Fmn2, Fmnl1, Fmnl2, Fmnl3, Fmo1,
Fmo2, Fmo3, Fmo4, Fmo5, Fmod, Fmr1, Fn1, Fn3k, Fn3krp, Fnbp1, Fnbp1l, Fnbp4, Fndc1, Fndc10, Fndc11, Fndc3a, Fndc3b, Fndc3c1, Fndc4, Fndc7, Fndc8, Fndc9, Fnip1, Fnip2, Fnta,
Fntb, Focad, Folr1, Folr2, Fos, Fosb, Fosl1, Fosl2, Foxa1, Foxa2, Foxa3, Foxb1, Foxb2, Foxc1, Foxc2, Foxd1, Foxd2, Foxe1, Foxe3, Foxf1, Foxf2, Foxg1, Foxh1, Foxi2, Foxi3,
Foxj1, Foxj2, Foxj3, Foxk1, Foxk2, Foxl1, Foxl2, Foxl3, Foxm1, Foxn2, Foxn3, Foxn4, Foxo1, Foxo3, Foxo4, Foxo6, Foxp1, Foxp2, Foxp4, Foxq1, Foxr1, Foxred1, Foxred2, Foxs1, Fpgs,
Fpgt, Fpr-rs3, Fpr1, Fpr2, Fpr3, Fra10ac1, Fras1, Frat1, Frat2, Frem1, Frem2, Frem3, Frg1, Frg2f1, Frmd3, Frmd4a, Frmd4b, Frmd5, Frmd6, Frmd8, Frmpd1, Frrs1, Frrs1l, Frs2, Frs3,
Fry, Fryl, Frzb, Fsbp, Fscn1, Fscn2, Fscn3, Fsd1, Fsd1l, Fshb, Fshr, Fsip1, Fsip2, Fst, Fstl1, Fstl3, Fstl4, Fstl5, Ftdc1, Ftdc2, Fth1, Ftl1, Fto, Ftsj1, Ftsj3,
Fubp1, Fubp3, Fuca1, Fuca2, Fundc1, Fundc2, Fuom, Furin, Fus, Fut1, Fut10, Fut2b, Fut4, Fut7, Fut8, Fut9, Fuz, Fv1, Fxn, Fxr1, Fxr2, Fxyd1, Fxyd3, Fxyd4, Fxyd5,
Fxyd7, Fyb1, Fyb2, Fyco1, Fyn, Fyttd1, Fzd1, Fzd10, Fzd2, Fzd3, Fzd4, Fzd5, Fzd6, Fzd7, Fzd8, Fzd9, Fzr1, G0s2, G2e3, G3bp1, G3bp2, G430095P16Rik, G6pc2, G6pc3, G6pdx,
Gaa, Gab1, Gab2, Gab3, Gabarap, Gabarapl1, Gabarapl2, Gabbr1, Gabbr2, Gabpa, Gabpb1, Gabpb2, Gabra1, Gabra2, Gabra4, Gabra5, Gabrb1, Gabrb2, Gabrb3, Gabrd, Gabre, Gabrg1, Gabrg2, Gabrg3, Gabrp,
Gabrr2, Gad1, Gad2, Gadd45a, Gadd45b, Gadd45g, Gadd45gip1, Gadl1, Gak, Gal3st3, Gal3st4, Gale, Galk1, Galk2, Galns, Galnt1, Galnt10, Galnt11, Galnt13, Galnt14, Galnt15, Galnt16, Galnt17, Galnt18, Galnt2,
Galnt4, Galnt6, Galnt7, Galnt9, Galp, Galr1, Galr2, Galr3, Galt, Gamt, Gan, Ganab, Ganc, Gap43, Gapdh, Gapdhs, Gapvd1, Gar1, Garem1, Garem2, Garin1a, Garin2, Garin3, Garin5a, Garnl3,
Garre1, Gars1, Gart, Gas1, Gas2, Gas2l1, Gas2l3, Gas6, Gas7, Gask1a, Gask1b, Gata1, Gata2, Gata3, Gata3os, Gata3un, Gata4, Gata5, Gata6, Gatad1, Gatad2a, Gatad2b, Gatb, Gatc, Gatd1,
Gatd3a, Gatm, Gba1, Gba2, Gbe1, Gbf1, Gbp10, Gbp2, Gbp4, Gbp5, Gbp6, Gbp7, Gbp8, Gbp9, Gbx1, Gbx2, Gca, Gcat, Gcc1, Gcc2, Gcdh, Gcfc2, Gcgr, Gch1, Gchfr,
Gck, Gckr, Gclc, Gclm, Gcn1, Gcnt1, Gcnt2, Gcnt4, Gcsam, Gcsh, Gda, Gdap1, Gdap1l1, Gdap2, Gde1, Gdf1, Gdf10, Gdf11, Gdf3, Gdf5, Gdf6, Gdf7, Gdf9, Gdi1, Gdi2,
Gdnf, Gdpd1, Gdpd2, Gdpd4, Gdpd5, Gdpgp1, Gem, Gemin2, Gemin4, Gemin5, Gemin6, Gemin7, Gemin8, Gen1, Get1, Get3, Get4, Gfap, Gfer, Gfi1b, Gfm1, Gfm2, Gfod1, Gfod2, Gfpt1,
Gfpt2, Gfra1, Gfra2, Gfra3, Gfra4, Gfus, Gga1, Gga2, Gga3, Ggact, Ggct, Ggcx, Ggh, Ggn, Ggnbp1, Ggnbp2, Ggps1, Ggt1, Ggt5, Ggt6, Ggt7, Ggta1, Gh, Ghdc, Ghitm,
Ghr, Ghrh, Ghrl, Ghsr, Gid4, Gid8, Gigyf1, Gigyf2, Gimap1, Gimap4, Gimap5, Gimap6, Gimap7, Gimap8, Gimap9, Gin1, Ginm1, Gins1, Gins2, Gins3, Gins4, Gipc1, Gipc2, Gipc3, Git1,
Git2, Gja1, Gja4, Gja5, Gjb2, Gjb3, Gjb4, Gjb5, Gjb6, Gjc1, Gjc2, Gjd3, Gjd4, Gk, Gk5, Gkap1, Gla, Glb1, Glb1l, Glb1l2, Glcci1, Glce, Gldc, Gle1, Glg1,
Gli1, Gli2, Gli3, Glipr1, Glipr1l1, Glipr2, Glis1, Glis2, Glis3, Glmn, Glmp, Glo1, Glod4, Glp1r, Glp2r, Glra1, Glra2, Glra3, Glrb, Glrp1, Glrx, Glrx2, Glrx3, Glrx5, Gls,
Gls2, Glt1d1, Glt28d2, Glt6d2, Glt8d1, Glt8d2, Gltp, Gltpd2, Glud1, Glul, Glyatl3, Glyctk, Glyr1, Gm10032, Gm10190, Gm10203, Gm10217, Gm10277, Gm10295, Gm10300, Gm10306, Gm10308, Gm10337, Gm10382, Gm10384,
Gm10392, Gm10447, Gm10521, Gm10542, Gm10549, Gm10577, Gm10642, Gm10643, Gm10644, Gm10645, Gm10654, Gm10663, Gm10699, Gm10715, Gm10717, Gm10718, Gm10719, Gm10720, Gm10722, Gm10750, Gm10762, Gm10778, Gm10800, Gm10801, Gm10837,
Gm10840, Gm10842, Gm10941, Gm10945, Gm10961, Gm10964, Gm10974, Gm10999, Gm11042, Gm11060, Gm11077, Gm11110, Gm11111, Gm11114, Gm11115, Gm11116, Gm11168, Gm11175, Gm1123, Gm11232, Gm11444, Gm11627, Gm11733, Gm11939, Gm11983,
Gm11992, Gm12185, Gm12258, Gm128, Gm12830, Gm13090, Gm13275, Gm13278, Gm13889, Gm14137, Gm14325, Gm14393, Gm14401, Gm14443, Gm14548, Gm15217, Gm15446, Gm16181, Gm16253, Gm16485, Gm16503, Gm17268, Gm17324, Gm17349, Gm17374,
Gm17455, Gm17535, Gm17545, Gm17617, Gm19345, Gm19426, Gm19684, Gm20390, Gm20403, Gm20422, Gm20431, Gm20441, Gm20449, Gm20458, Gm20479, Gm20503, Gm20509, Gm20517, Gm20518, Gm20521, Gm20537, Gm20538, Gm20547, Gm20604, Gm20661,
Gm20662, Gm20683, Gm20695, Gm20696, Gm20708, Gm20715, Gm21411, Gm21738, Gm21798, Gm21834, Gm21886, Gm21903, Gm21969, Gm21970, Gm21972, Gm21974, Gm21976, Gm21981, Gm21983, Gm21985, Gm21992, Gm2381, Gm26596, Gm266, Gm26602,
Gm26620, Gm2663, Gm26897, Gm26920, Gm26938, Gm26965, Gm27021, Gm27029, Gm28036, Gm28041, Gm28042, Gm28043, Gm28044, Gm28047, Gm28051, Gm28053, Gm28269, Gm28308, Gm28539, Gm28557, Gm28778, Gm29133, Gm29394, Gm29427, Gm29609,
Gm29666, Gm2a, Gm3086, Gm3248, Gm3336, Gm3468, Gm3604, Gm3625, Gm3646, Gm37240, Gm3739, Gm37988, Gm38392, Gm4131, Gm42421, Gm42669, Gm42688, Gm42715, Gm42791, Gm42878, Gm42957, Gm43302, Gm43517, Gm43552, Gm43720,
Gm43738, Gm44503, Gm4491, Gm4707, Gm4922, Gm49342, Gm49486, Gm5089, Gm5105, Gm5113, Gm5134, Gm5148, Gm527, Gm5431, Gm5444, Gm5447, Gm5464, Gm5468, Gm5475, Gm5592, Gm5617, Gm6034, Gm6569, Gm6658, Gm6871,
Gm6899, Gm7008, Gm7168, Gm8113, Gm815, Gm8206, Gm826, Gm8369, Gm867, Gm973, Gm9776, Gm9821, Gm9837, Gm9881, Gm9903, Gm9922, Gm9925, Gm9936, Gm9945, Gm9949, Gm9955, Gm9956, Gm9958, Gm9978, Gm9996,
Gmcl1, Gmds, Gmeb1, Gmeb2, Gmfb, Gmfg, Gmip, Gmnn, Gmppa, Gmppb, Gmpr, Gmpr2, Gmps, Gna11, Gna12, Gna13, Gna14, Gna15, Gnai2, Gnai3, Gnal, Gnao1, Gnaq, Gnas, Gnat1,
Gnat2, Gnaz, Gnb1, Gnb1l, Gnb2, Gnb3, Gnb4, Gne, Gng10, Gng11, Gng12, Gng13, Gng2, Gng3, Gng4, Gng5, Gng7, Gng8, Gngt1, Gngt2, Gnl1, Gnl2, Gnl3, Gnl3l, Gnmt,
Gnpat, Gnpda1, Gnpda2, Gnpnat1, Gnptab, Gnptg, Gns, Golga1, Golga2, Golga3, Golga4, Golga5, Golga7, Golga7b, Golgb1, Golim4, Golm1, Golm2, Golph3, Golph3l, Golt1a, Golt1b, Gon4l, Gon7, Gopc,
Gorab, Gorasp1, Gorasp2, Gosr1, Gosr2, Got1, Got1l1, Got2, Gp1ba, Gp1bb, Gp2, Gp5, Gpa33, Gpaa1, Gpalpp1, Gpam, Gpank1, Gpat2, Gpat3, Gpat4, Gpatch1, Gpatch11, Gpatch2, Gpatch2l, Gpatch3,
Gpatch4, Gpatch8, Gpbp1, Gpbp1l1, Gpc1, Gpc2, Gpc3, Gpc4, Gpc5, Gpc6, Gpcpd1, Gpd1, Gpd1l, Gpd2, Gpha2, Gphn, Gphr, Gpi1, Gpkow, Gpld1, Gpn1, Gpn2, Gpn3, Gpr107, Gpr108,
Gpr12, Gpr132, Gpr135, Gpr137, Gpr137b, Gpr137c, Gpr139, Gpr141, Gpr146, Gpr149, Gpr153, Gpr155, Gpr156, Gpr157, Gpr158, Gpr160, Gpr161, Gpr162, Gpr165, Gpr173, Gpr174, Gpr176, Gpr18, Gpr180, Gpr183,
Gpr19, Gpr20, Gpr21, Gpr27, Gpr3, Gpr33, Gpr35, Gpr37, Gpr37l1, Gpr39, Gpr4, Gpr45, Gpr55, Gpr6, Gpr61, Gpr63, Gpr68, Gpr75, Gpr82, Gpr83, Gpr84, Gpr85, Gpr87, Gpr88, Gprasp1,
Gprasp2, Gprasp3, Gprc5a, Gprc5b, Gprc5c, Gprc5d, Gprin2, Gprin3, Gps1, Gps2, Gpsm1, Gpsm2, Gpsm3, Gpt, Gpt2, Gpx1, Gpx2, Gpx3, Gpx4, Gpx6, Gpx7, Gpx8, Gramd1a, Gramd1b, Gramd1c,
Gramd2a, Gramd2b, Gramd4, Grap, Grb10, Grb14, Grb2, Grb7, Grcc10, Greb1, Greb1l, Grem1, Grem2, Grep1, Grhl1, Grhl2, Grhl3, Grhpr, Gria1, Gria2, Gria3, Gria4, Grid1, Grid2, Grid2ip,
Grifin, Grik2, Grik3, Grik4, Grik5, Grin1, Grin2a, Grin2b, Grin2c, Grin2d, Grin3a, Grin3b, Grina, Grip1, Gripap1, Grk2, Grk3, Grk4, Grk5, Grk6, Grm1, Grm2, Grm3, Grm4, Grm6,
Grm7, Grm8, Grn, Grp, Grpel1, Grpel2, Grpr, Grsf1, Grtp1, Grwd1, Grxcr1, Gsap, Gsc, Gsc2, Gsdmc, Gsdmd, Gsdme, Gse1, Gsg1, Gsg1l, Gsg1l2, Gsk3a, Gsk3b, Gskip, Gsn,
Gspt1, Gspt2, Gsr, Gss, Gsta3, Gsta4, Gstcd, Gstk1, Gstm1, Gstm2, Gstm4, Gstm5, Gstm6, Gstm7, Gsto1, Gsto2, Gstp1, Gstp2, Gstp3, Gstt1, Gstt2, Gstt3, Gstz1, Gsx1, Gsx2,
Gtf2a1, Gtf2a1l, Gtf2a2, Gtf2b, Gtf2e1, Gtf2e2, Gtf2f1, Gtf2f2, Gtf2h1, Gtf2h2, Gtf2h3, Gtf2h4, Gtf2h5, Gtf2i, Gtf2ird1, Gtf2ird2, Gtf3a, Gtf3c1, Gtf3c2, Gtf3c3, Gtf3c4, Gtf3c5, Gtf3c6, Gtpbp1, Gtpbp10,
Gtpbp2, Gtpbp3, Gtpbp4, Gtpbp6, Gtpbp8, Gtse1, Gtsf1, Guca1b, Guca2a, Gucd1, Gucy1a1, Gucy1a2, Gucy1b1, Gucy1b2, Gucy2c, Guf1, Guk1, Gulo, Gulp1, Gusb, Gxylt1, Gxylt2, Gyg1, Gypa, Gypc,
Gys1, Gzf1, Gzmc, Gzmm, H13, H1f1, H1f10, H1f2, H1f3, H1f4, H1f5, H1f7, H1f9, H2-Aa, H2-Ab1, H2-D1, H2-DMa, H2-DMb1, H2-DMb2, H2-Eb1, H2-Eb2, H2-K1, H2-M10.6, H2-M5, H2-M9,
H2-Oa, H2-Ob, H2-Q10, H2-Q2, H2-Q4, H2-Q7, H2-T10, H2-T13, H2-T22, H2-T23, H2-T24, H2-T25, H2-T3, H2-T5, H2ab1, H2ac1, H2ac10, H2ac11, H2ac12, H2ac13, H2ac15, H2ac18, H2ac20, H2ac21, H2ac22,
H2ac23, H2ac25, H2ac4, H2ac6, H2ac7, H2ac8, H2aj, H2ax, H2az1, H2az2, H2bc1, H2bc12, H2bc14, H2bc18, H2bc21, H2bc22, H2bc27, H2bc3, H2bc4, H2bc7, H2bc9, H3-3a, H3c1, H3c2, H4c1,
H60b, H60c, H6pd, Habp2, Habp4, Hacd1, Hacd2, Hacd3, Hacd4, Hace1, Hacl1, Hacl2, Hadh, Hadha, Hadhb, Hagh, Haghl, Hamp, Hand1, Hand2, Hao1, Hao2, Hap1, Hapln1, Hapln2,
Hapln4, Harbi1, Hars1, Hars2, Has2, Has3, Haspin, Hat1, Haus1, Haus2, Haus3, Haus4, Haus5, Haus6, Haus7, Haus8, Hax1, Hbb-bh2, Hbegf, Hbp1, Hbq1a, Hbq1b, Hbs1l, Hc, Hcar1,
Hccs, Hcfc1, Hcfc1r1, Hcfc2, Hck, Hcls1, Hcn1, Hcn2, Hcn3, Hcn4, Hcrtr1, Hcrtr2, Hdac1, Hdac10, Hdac11, Hdac4, Hdac5, Hdac6, Hdac7, Hdac8, Hdac9, Hdc, Hddc2, Hddc3, Hdgf,
Hdgfl1, Hdgfl2, Hdgfl3, Hdhd2, Hdhd3, Hdhd5, Hdlbp, Heatr1, Heatr3, Heatr5a, Heatr5b, Heatr6, Hebp1, Heca, Hectd1, Hectd2, Hectd3, Hectd4, Hecw1, Hecw2, Heg1, Helb, Hells, Helq, Helt,
Helz, Helz2, Hemgn, Hemk1, Hemk2, Henmt1, Hepacam2, Herc1, Herc2, Herc3, Herc4, Herc6, Herpud1, Herpud2, Hes1, Hes2, Hes3, Hes5, Hes6, Hes7, Hexa, Hexb, Hexd, Hexim1, Hexim2,
Hey2, Heyl, Hfe, Hfm1, Hgd, Hgf, Hgfac, Hgh1, Hgs, Hgsnat, Hhat, Hhatl, Hhex, Hhip, Hhipl1, Hibadh, Hibch, Hic1, Hic2, Hid1, Hif1a, Hif1an, Hif3a, Higd1a, Higd2a,
Hikeshi, Hilpda, Hinfp, Hint1, Hint2, Hint3, Hip1, Hip1r, Hipk1, Hipk2, Hipk3, Hipk4, Hira, Hirip3, Hist1h2ap, Hivep1, Hivep2, Hivep3, Hjurp, Hk1, Hk2, Hkdc1, Hlcs, Hlf, Hltf,
Hlx, Hmbox1, Hmbs, Hmces, Hmcn1, Hmcn2, Hmg20a, Hmg20b, Hmga1, Hmga2, Hmgb1, Hmgb2, Hmgb3, Hmgcl, Hmgcll1, Hmgcr, Hmgcs1, Hmgn1, Hmgn2, Hmgn3, Hmgxb3, Hmgxb4, Hmmr, Hmox1, Hmox2,
Hmx1, Hmx2, Hmx3, Hnf1b, Hnrnpa0, Hnrnpa1, Hnrnpa2b1, Hnrnpa3, Hnrnpab, Hnrnpc, Hnrnpd, Hnrnpdl, Hnrnpf, Hnrnph1, Hnrnph2, Hnrnph3, Hnrnpk, Hnrnpl, Hnrnpll, Hnrnpm, Hnrnpr, Hnrnpu, Hnrnpul1, Hnrnpul2, Hoatz,
Hoga1, Homer1, Homer3, Homez, Hook1, Hook2, Hook3, Hopx, Hormad1, Hormad2, Hoxa1, Hoxa10, Hoxa11, Hoxa2, Hoxa3, Hoxa4, Hoxa5, Hoxa7, Hoxa9, Hoxb1, Hoxb13, Hoxb2, Hoxb3, Hoxb4, Hoxb5,
Hoxb6, Hoxb7, Hoxb8, Hoxb9, Hoxc10, Hoxc11, Hoxc12, Hoxc13, Hoxc4, Hoxc5, Hoxc6, Hoxc8, Hoxc9, Hoxd1, Hoxd10, Hoxd12, Hoxd13, Hoxd3, Hoxd4, Hoxd8, Hoxd9, Hp1bp3, Hpca, Hpcal1, Hpcal4,
Hpd, Hpdl, Hpf1, Hpgd, Hpgds, Hpn, Hprt1, Hps1, Hps3, Hps4, Hps5, Hps6, Hpse, Hr, Hras, Hrct1, Hrh1, Hrh2, Hrh3, Hrh4, Hrk, Hrnr, Hrob, Hs1bp3, Hs2st1,
Hs3st1, Hs3st2, Hs3st3a1, Hs3st3b1, Hs3st4, Hs3st5, Hs3st6, Hs6st1, Hs6st2, Hs6st3, Hsbp1, Hscb, Hsd11b1, Hsd17b10, Hsd17b11, Hsd17b12, Hsd17b14, Hsd17b2, Hsd17b3, Hsd17b4, Hsd17b7, Hsd17b8, Hsd3b6, Hsd3b7, Hsdl1,
Hsdl2, Hsf1, Hsf2, Hsf2bp, Hsf3, Hsf4, Hsf5, Hsfy2, Hsh2d, Hsp90aa1, Hsp90ab1, Hsp90b1, Hspa12a, Hspa12b, Hspa13, Hspa14, Hspa1a, Hspa1b, Hspa1l, Hspa2, Hspa4, Hspa4l, Hspa5, Hspa8, Hspa9,
Hspb1, Hspb2, Hspb3, Hspb6, Hspb7, Hspb8, Hspb9, Hspbap1, Hspbp1, Hspd1, Hspe1, Hspg2, Hsph1, Htatsf1, Htr1a, Htr1b, Htr1f, Htr2a, Htr2b, Htr3a, Htr4, Htr5a, Htr5b, Htr6, Htr7,
Htra1, Htra2, Htra3, Htra4, Hunk, Hus1, Hus1b, Huwe1, Hvcn1, Hyal1, Hyal2, Hyal3, Hyal5, Hycc1, Hycc2, Hydin, Hyi, Hykk, Hyls1, Hyou1, Hypk, Iah1, Iars1, Iars2, Iba57,
Ibsp, Ibtk, Ica1, Ica1l, Icam1, Icam2, Icam5, Ice1, Ice2, Icmt, Icos, Icosl, Id1, Id2, Id3, Id4, Idh1, Idh2, Idh3a, Idh3b, Idh3g, Idi1, Idnk, Ido1, Ido2,
Ids, Idua, Ier2, Ier3, Ier3ip1, Ier5, Ier5l, Iffo1, Iffo2, Ifi203, Ifi204, Ifi206, Ifi207, Ifi211, Ifi214, Ifi27, Ifi30, Ifi35, Ifi47, Ifih1, Ifit1, Ifit1bl1, Ifit1bl2, Ifit2, Ifitm1,
Ifitm2, Ifitm3, Ifitm5, Ifitm6, Ifitm7, Ifna13, Ifna16, Ifnar1, Ifnar2, Ifnb1, Ifngr1, Ifngr2, Ifnk, Ifnl2, Ifnlr1, Ifrd1, Ifrd2, Ift122, Ift140, Ift172, Ift20, Ift22, Ift25, Ift27, Ift38

Transcription factor: Smc1a (structural maintenance of chromosomes 1A)
